Organism: Mus musculus
Source: miEAA, GO Annotations indirect mature

microRNAs (22):
mmu-miR-466f-3p, mmu-miR-143-5p, mmu-miR-541-5p, mmu-miR-7a-5p, mmu-miR-223-3p, mmu-miR-181a-5p, mmu-miR-136-5p, mmu-miR-15a-5p, mmu-miR-425-5p, mmu-miR-297a-5p, mmu-miR-26a-5p, mmu-miR-758-3p, mmu-miR-17-5p, mmu-miR-149-5p, mmu-miR-30e-5p, mmu-miR-24-3p, mmu-miR-324-3p, mmu-miR-338-5p, mmu-miR-7b-5p, mmu-miR-590-3p, mmu-miR-693-3p, mmu-miR-34b-5p

microRNA set: regulation of epithelial cell migration (GO:0010632)
